Breast_Fournier06_22genes_3Dculture
Homo sapiens, GeneSigDB

Table 5 (supplemental material). Identities of the 22 genes coordinately repressed late in 3D time course (Method 1).

Tissue: Breast
Study organism: Human
Platform: affy_U133A
Source paper: PMID 16849555, 22genes1

Genes (22):
- TNFRSF6B (TNF receptor superfamily member 6b)
- ACTN1 (actinin alpha 1)
- AURKA (aurora kinase A)
- FGFBP1 (fibroblast growth factor binding protein 1)
- ASPM (assembly factor for spindle microtubules)
- TRIP13 (thyroid hormone receptor interactor 13)
- EPHA2 (EPH receptor A2)
- RRM2 (ribonucleotide reductase regulatory subunit M2)
- DUSP4 (dual specificity phosphatase 4)
- ACTB (actin beta)
- CKS2 (CDC28 protein kinase regulatory subunit 2)
- CDKN3 (cyclin dependent kinase inhibitor 3)
- CAPRIN2 (caprin family member 2)
- TUBG1 (tubulin gamma 1)
- NCAPG (non-SMC condensin I complex subunit G)
- CEP55 (centrosomal protein 55)
- SNORA48 (small nucleolar RNA, H/ACA box 48)
- FOXM1 (forkhead box M1)
- ODC1 (ornithine decarboxylase 1)
- SERPINE2 (serpin family E member 2)
- ZWILCH (zwilch kinetochore protein)
- VRK1 (VRK serine/threonine kinase 1)
